Organism: Homo sapiens
Source: Enrichr library PFOCR Pathways 2023
Set type: genes read from a pathway figure of a published paper
Resource: https://pfocr.wikipathways.org/

Genes (21):
- ACSL1 (acyl-CoA synthetase long chain family member 1)
- ADAM17 (ADAM metallopeptidase domain 17)
- APP (amyloid beta precursor protein)
- ATF4 (activating transcription factor 4)
- BAX (BCL2 associated X, apoptosis regulator)
- CD40 (CD40 molecule)
- CPT1A (carnitine palmitoyltransferase 1A)
- CTSB (cathepsin B)
- FUS (FUS DNA/RNA binding protein)
- ICAM1 (intercellular adhesion molecule 1)
- IL6 (interleukin 6)
- LDLR (low density lipoprotein receptor)
- PPARA (peroxisome proliferator activated receptor alpha)
- RELA (RELA proto-oncogene, NF-kB subunit)
- REST (RE1 silencing transcription factor)
- TF (transferrin)
- TLR2 (toll like receptor 2)
- TNFSF14 (TNF superfamily member 14)
- TRA (T cell receptor alpha locus)
- TRF
- WAS (WASP actin nucleation promoting factor)

Gene list: PMC6738443 F4
Study: PMC6738443
